PMC2784807__F3
Homo sapiens, Harmonizome dataset PFOCR Pathway Figure Associations 2024

Cyclin-dependent kinase (CDK) 5 (A) and Insulin-like growth factor (IGF)-1 signaling pathways (B) among 2,102 differentially expressed genes due to intramammary infection with Streptococcus uberis (Pathway Figure Optical Character Recognition, )

Study: PMC2784807
Link: https://pfocr.wikipathways.org/figures/PMC2784807__F3.html
Set type: pathway
Association: protein-pathway associations extracted from figures in published literature
Measurement: association by literature curation

Genes (8):
APP, IGF1, NGF, IGF1R, PAK1, LPP, ATR, PIGL
